# pulmonary nerve plexus

Organism: Mus musculus
Source: Alliance of Genome Resources curated wild-type expression
Aspect: anatomical structure

Genes expressed here (1):
- Nos1 (nitric oxide synthase 1, neuronal): (TS28, immunohistochemistry) PMID:9922227

Identifier: EMAPA:37462
Parent terms: is a autonomic nerve plexus
